Organism: Xenopus tropicalis
Source: Alliance of Genome Resources disease annotations
Further genes annotated only to more specific terms: 690
Evidence codes: IEA electronic annotation

Associated genes (239):
- fgfr2 (fibroblast growth factor receptor 2): implicated via orthology, IEA based on FGFR2 (Hsa)
- mecp2: implicated via orthology, IEA based on MECP2 (Hsa)
- LOC101734627: implicated via orthology, IEA based on INPP5E (Hsa)
- kidins220: implicated via orthology, IEA based on KIDINS220 (Hsa)
- kcnh1: implicated via orthology, IEA based on KCNH1 (Hsa)
- ppm1d: implicated via orthology, IEA based on PPM1D (Hsa)
- capn8: implicated via orthology, IEA based on CalpA (Dme)
- ank3: implicated via orthology, IEA based on Ank2 (Dme)
- drd4: implicated via orthology, IEA based on DRD4 (Hsa)
- ndst2: implicated via orthology, IEA based on sfl (Dme)
- psmb1: implicated via orthology, IEA based on psmb1 (Dre)
- siah1: implicated via orthology, IEA based on SIAH1 (Hsa)
- capn3: implicated via orthology, IEA based on CalpA (Dme)
- kcnj6: implicated via orthology, IEA based on KCNJ6 (Hsa)
- rbfox2 (RNA binding fox-1 homolog 2): implicated via orthology, IEA based on Rbfox1 (Dme)
- acta2: implicated via orthology, IEA based on ACT1 (Sce)
- actg1: implicated via orthology, IEA based on ACT1 (Sce)
- rora: implicated via orthology, IEA based on RORA (Hsa)
- arx: implicated via orthology, IEA based on ARX (Hsa)
- kdm5a: implicated via orthology, IEA based on Kdm5 (Dme)
- ccdc174: implicated via orthology, IEA based on CCDC174 (Hsa)
- capn2 (calpain 2): implicated via orthology, IEA based on CalpA (Dme)
- kcnk4: implicated via orthology, IEA based on KCNK4 (Hsa)
- LOC100491917: implicated via orthology, IEA based on nsl1 (Dme)
- slc16a2: implicated via orthology, IEA based on SLC16A2 (Hsa)
- ric1: implicated via orthology, IEA based on RIC1 (Hsa)
- irs1: implicated via orthology, IEA based on chico (Dme)
- ywhab: implicated via orthology, IEA based on 14-3-3ζ (Dme)
- cc2d1a: implicated via orthology, IEA based on CC2D1A (Hsa)
- brpf1: implicated via orthology, IEA based on BRPF1 (Hsa)
- gatad2b: implicated via orthology, IEA based on simj (Dme)
- ank1: implicated via orthology, IEA based on Ank2 (Dme)
- kmt2a: implicated via orthology, IEA based on KMT2A (Hsa)
- cdkl5: implicated via orthology, IEA based on CDKL5 (Hsa)
- ndst4 (N-deacetylase/N-sulfotransferase (heparan glucosaminyl) 4): implicated via orthology, IEA based on sfl (Dme)
- LOC108646285: implicated via orthology, IEA based on H1-4 (Hsa)
- tfe3: implicated via orthology, IEA based on TFE3 (Hsa)
- setd1b: implicated via orthology, IEA based on SETD1B (Hsa)
- agtr2: implicated via orthology, IEA based on AGTR2 (Hsa)
- meis2: implicated via orthology, IEA based on MEIS2 (Hsa)
- kat8: implicated via orthology, IEA based on KAT8 (Hsa)
- asxl1: implicated via orthology, IEA based on ASXL1 (Hsa)
- otud6b: implicated via orthology, IEA based on OTUD6B (Hsa)
- gatad2a (GATA zinc finger domain containing 2A): implicated via orthology, IEA based on simj (Dme)
- rala: implicated via orthology, IEA based on RALA (Hsa)
- itsn2: implicated via orthology, IEA based on Dap160 (Dme)
- nr4a2: implicated via orthology, IEA based on NR4A2 (Hsa)
- sptbn1: implicated via orthology, IEA based on SPTBN1 (Hsa)
- spen: implicated via orthology, IEA based on SPEN (Hsa)
- taok1: implicated via orthology, IEA based on TAOK1 (Hsa)
- LOC100495980: implicated via orthology, IEA based on CalpA (Dme)
- svbp: implicated via orthology, IEA based on SVBP (Hsa)
- casr (calcium-sensing receptor): implicated via orthology, IEA based on CASR (Hsa)
- pigf: implicated via orthology, IEA based on PIGF (Hsa)
- atf7ip2: implicated via orthology, IEA based on wde (Dme)
- slc2a1: implicated via orthology, IEA based on SLC2A1 (Hsa)
- cdc42: implicated via orthology, IEA based on CDC42 (Hsa)
- eif4a3: implicated via orthology, IEA based on EIF4A3 (Hsa)
- ccnk: implicated via orthology, IEA based on CCNK (Hsa)
- ywhaz: implicated via orthology, IEA based on 14-3-3ζ (Dme)
- nudt2: implicated via orthology, IEA based on NUDT2 (Hsa)
- tmem94 (transmembrane protein 94): implicated via orthology, IEA based on TMEM94 (Hsa)
- ndst3: implicated via orthology, IEA based on sfl (Dme)
- kdm5c: implicated via orthology, IEA based on Kdm5 (Dme)
- capn11: implicated via orthology, IEA based on CalpA (Dme)
- ddx6: implicated via orthology, IEA based on DDX6 (Hsa)
- rspry1: implicated via orthology, IEA based on RSPRY1 (Hsa)
- aifm1: implicated via orthology, IEA based on AIFM1 (Hsa)
- huwe1: implicated via orthology, IEA based on HUWE1 (Hsa)
- znf407: implicated via orthology, IEA based on ZNF407 (Hsa)
- LOC101734628 (histone H1B): implicated via orthology, IEA based on H1-4 (Hsa)
- med25: implicated via orthology, IEA based on MED25 (Hsa)
- srpx2: implicated via orthology, IEA based on SRPX2 (Hsa)
- dcps: implicated via orthology, IEA based on DCPS (Hsa)
- zbtb20: implicated via orthology, IEA based on ZBTB20 (Hsa)
- LOC100495663: implicated via orthology, IEA based on H1-4 (Hsa)
- satb1: implicated via orthology, IEA based on SATB1 (Hsa)
- sobp: implicated via orthology, IEA based on SOBP (Hsa)
- nkap: implicated via orthology, IEA based on NKAP (Hsa)
- naa15: implicated via orthology, IEA based on NAT1 (Sce)
- csnk2b: implicated via orthology, IEA based on CSNK2B (Hsa)
- abca2: implicated via orthology, IEA based on ABCA2 (Hsa)
- LOC116409809: implicated via orthology, IEA based on H1-4 (Hsa)
- mef2a: implicated via orthology, IEA based on mef-2 (Cel)
- cdk8: implicated via orthology, IEA based on CDK8 (Hsa)
- acsl4: implicated via orthology, IEA based on ACSL4 (Hsa)
- mtor: implicated via orthology, IEA based on MTOR (Hsa)
- cdk13: implicated via orthology, IEA based on CDK13 (Hsa)
- naa16: implicated via orthology, IEA based on NAT1 (Sce)
- grin2a: implicated via orthology, IEA based on GRIN2A (Hsa)
- XB964897 (provisional ortholog of leucine rich repeat containing 8 VRAC subunit C): implicated via orthology, IEA based on LRRC8C (Hsa)
- sars1: implicated via orthology, IEA based on SARS1 (Hsa)
- LOC101734556: implicated via orthology, IEA based on INPP5E (Hsa)
- cul4b: implicated via orthology, IEA based on Cul4b (Mmu)
- eed: implicated via orthology, IEA based on EED (Hsa)
- pah: implicated via orthology, IEA based on PAH (Hsa)
- LOC101734931 (histone H1B): implicated via orthology, IEA based on H1-4 (Hsa)
- gon4l (gon-4-like): implicated via orthology, IEA based on gon4la (Dre)
- irs4: implicated via orthology, IEA based on chico (Dme)
- impa1 (inositol(myo)-1(or 4)-monophosphatase 1): implicated via orthology, IEA based on IMPA1 (Hsa)
- hpn: implicated via orthology, IEA based on HPN (Hsa)
- med12: implicated via orthology, IEA based on MED12 (Hsa)
- ubr4: implicated via orthology, IEA based on poe (Dme)
- thoc6: implicated via orthology, IEA based on THOC6 (Hsa)
- rnf125: implicated via orthology, IEA based on RNF125 (Hsa)
- acta1 (actin, alpha 1, skeletal muscle): implicated via orthology, IEA based on ACT1 (Sce)
- LOC100498492: implicated via orthology, IEA based on H1-4 (Hsa)
- prdm13: implicated via orthology, IEA based on PRDM13 (Hsa)
- zc3h14: implicated via orthology, IEA based on Nab2 (Dme)
- mcm3ap: implicated via orthology, IEA based on MCM3AP (Hsa)
- LOC100497289: implicated via orthology, IEA based on H1-4 (Hsa)
- inpp5e (inositol polyphosphate-5-phosphatase E): implicated via orthology, IEA based on INPP5E (Hsa)
- afg2a: implicated via orthology, IEA based on AFG2A (Hsa)
- elovl4: implicated via orthology, IEA based on ELOVL4 (Hsa)
- rtel1: implicated via orthology, IEA based on RTEL1 (Hsa)
- plp1: implicated via orthology, IEA based on M6 (Dme)
- ywhaq: implicated via orthology, IEA based on 14-3-3ζ (Dme)
- tcp1: implicated via orthology, IEA based on TCP1 (Hsa)
- atrx: implicated via orthology, IEA based on ATRX (Hsa), xnp-1 (Cel)
- gpi: implicated via orthology, IEA based on GPI (Hsa)
- rbfox1: implicated via orthology, IEA based on Rbfox1 (Dme)
- rbfox3: implicated via orthology, IEA based on Rbfox1 (Dme)
- nono: implicated via orthology, IEA based on NONO (Hsa)
- tsc1: implicated via orthology, IEA based on TSC1 (Hsa)
- irs2: implicated via orthology, IEA based on chico (Dme)
- h1-3 (H1.3 linker histone, cluster member): implicated via orthology, IEA based on H1-4 (Hsa)
- slc35a3.2: implicated via orthology, IEA based on SLC35A3 (Hsa)
- itsn1: implicated via orthology, IEA based on Dap160 (Dme)
- rpgrip1l: implicated via orthology, IEA based on RPGRIP1L (Hsa)
- capn9: implicated via orthology, IEA based on CalpA (Dme)
- capn8.3: implicated via orthology, IEA based on CalpA (Dme)
- rps6ka3: implicated via orthology, IEA based on RPS6KA3 (Hsa)
- elp2: implicated via orthology, IEA based on Elp2 (Mmu)
- LOC101732699: implicated via orthology, IEA based on H1-4 (Hsa)
- pogz: implicated via orthology, IEA based on row (Dme)
- cc2d2a: implicated via orthology, IEA based on CC2D2A (Hsa)
- mef2d: implicated via orthology, IEA based on mef-2 (Cel)
- cpe: implicated via orthology, IEA based on CPE (Hsa)
- fbxl3: implicated via orthology, IEA based on FBXL3 (Hsa)
- kras: implicated via orthology, IEA based on KRAS (Hsa)
- atic: implicated via orthology, IEA based on ATIC (Hsa)
- pdzd8 (PDZ domain containing 8): implicated via orthology, IEA based on PDZD8 (Hsa)
- ank2: implicated via orthology, IEA based on Ank2 (Dme)
- gpm6b: implicated via orthology, IEA based on M6 (Dme)
- fibp: implicated via orthology, IEA based on FIBP (Hsa)
- arid1b: implicated via orthology, IEA based on ARID1B (Hsa), Arid1b (Mmu)
- znf148: implicated via orthology, IEA based on ZNF148 (Hsa)
- dock3 (dedicator of cytokinesis 3): implicated via orthology, IEA based on DOCK3 (Hsa)
- LOC116409534: implicated via orthology, IEA based on INPP5E (Hsa)
- prss12: implicated via orthology, IEA based on PRSS12 (Hsa)
- ubr7: implicated via orthology, IEA based on UBR7 (Hsa)
- dyrk1a: implicated via orthology, IEA based on DYRK1A (Hsa), mbk-1 (Cel)
- bcl11b: implicated via orthology, IEA based on BCL11B (Hsa)
- larp7: implicated via orthology, IEA based on LARP7 (Hsa)
- pus7: implicated via orthology, IEA based on PUS7 (Sce)
- LOC116411628: implicated via orthology, IEA based on H1-4 (Hsa)
- gpm6a: implicated via orthology, IEA based on M6 (Dme)
- lrrc8c: implicated via orthology, IEA based on LRRC8C (Hsa)
- LOC101731958: implicated via orthology, IEA based on INPP5E (Hsa)
- LOC101735136: implicated via orthology, IEA based on H1-4 (Hsa)
- taf6: implicated via orthology, IEA based on TAF6 (Hsa)
- irx5: implicated via orthology, IEA based on IRX5 (Hsa)
- prmt7: implicated via orthology, IEA based on PRMT7 (Hsa)
- nemf: implicated via orthology, IEA based on NEMF (Hsa)
- itga2b: implicated via orthology, IEA based on if (Dme)
- cnot2: implicated via orthology, IEA based on CNOT2 (Hsa)
- wdr62: implicated via orthology, IEA based on WDR62 (Hsa)
- LOC101734349: implicated via orthology, IEA based on H1-4 (Hsa)
- capn1: implicated via orthology, IEA based on CalpA (Dme)
- fgfr1 (fibroblast growth factor receptor 1): implicated via orthology, IEA based on FGFR1 (Hsa)
- rbbp8: implicated via orthology, IEA based on RBBP8 (Hsa)
- hivep2: implicated via orthology, IEA based on Hivep2 (Mmu)
- mef2c: implicated via orthology, IEA based on mef-2 (Cel)
- acta4: implicated via orthology, IEA based on ACT1 (Sce)
- LOC100495870: implicated via orthology, IEA based on H1-4 (Hsa)
- atf7ip: implicated via orthology, IEA based on wde (Dme)
- hnrnpk: implicated via orthology, IEA based on HNRNPK (Hsa)
- dlg3: implicated via orthology, IEA based on DLG3 (Hsa)
- rbl1 (retinoblastoma-like 1): implicated via orthology, IEA based on lin-35 (Cel)
- MGC75582 (MGC75582, possible similarity to act2): implicated via orthology, IEA based on ACT1 (Sce)
- qrich1l: implicated via orthology, IEA based on QRICH1 (Hsa)
- deaf1: implicated via orthology, IEA based on DEAF1 (Hsa)
- ryk: implicated via orthology, IEA based on drl (Dme)
- qrich1: implicated via orthology, IEA based on QRICH1 (Hsa)
- gdi1: implicated via orthology, IEA based on GDI1 (Hsa)
- kdm5b: implicated via orthology, IEA based on Kdm5 (Dme)
- smad4: implicated via orthology, IEA based on SMAD4 (Hsa)
- itgav: implicated via orthology, IEA based on if (Dme)
- itga9: implicated via orthology, IEA based on if (Dme)
- ywhah: implicated via orthology, IEA based on 14-3-3ζ (Dme)
- ube3a: implicated via orthology, IEA based on UBE3A (Hsa), Ube3a (Dme)
- csnk2a1: implicated via orthology, IEA based on CSNK2A1 (Hsa)
- LOC101732157: implicated via orthology, IEA based on H1-4 (Hsa)
- il1rapl1: implicated via orthology, IEA based on IL1RAPL1 (Hsa)
- itga8: implicated via orthology, IEA based on if (Dme)
- actl6b: implicated via orthology, IEA based on ACTL6B (Hsa)
- kansl1: implicated via orthology, IEA based on nsl1 (Dme)
- LOC101735025: implicated via orthology, IEA based on INPP5E (Hsa)
- psmc3: implicated via orthology, IEA based on PSMC3 (Hsa)
- trmt10a: implicated via orthology, IEA based on TRM10 (Sce)
- znf280d: implicated via orthology, IEA based on row (Dme)
- atp6v0c: implicated via orthology, IEA based on VMA3 (Sce)
- ophn1: implicated via orthology, IEA based on OPHN1 (Hsa)
- phip: implicated via orthology, IEA based on PHIP (Hsa)
- cdk6: implicated via orthology, IEA based on CAK1 (Sce)
- dyrk1a.2: implicated via orthology, IEA based on mbk-1 (Cel)
- slc35a3: implicated via orthology, IEA based on SLC35A3 (Hsa)
- bcl11a: implicated via orthology, IEA based on BCL11A (Hsa)
- sox6: implicated via orthology, IEA based on SOX6 (Hsa)
- kdm3b: implicated via orthology, IEA based on KDM3B (Hsa)
- cnot3: implicated via orthology, IEA based on CNOT3 (Hsa)
- LOC100485206: implicated via orthology, IEA based on LRRC8C (Hsa)
- cdk4: implicated via orthology, IEA based on CAK1 (Sce)
- setd2: implicated via orthology, IEA based on SETD2 (Hsa)
- cog6 (component of oligomeric golgi complex 6): implicated via orthology, IEA based on COG6 (Hsa)
- smc3 (structural maintenance of chromosomes 3): implicated via orthology, IEA based on SMC3 (Hsa)
- scaper: implicated via orthology, IEA based on SCAPER (Hsa)
- rbl2 (retinoblastoma-like 2): implicated via orthology, IEA based on lin-35 (Cel)
- jarid2: implicated via orthology, IEA based on JARID2 (Hsa)
- chkb: implicated via orthology, IEA based on CHKB (Hsa)
- pqbp1: implicated via orthology, IEA based on PQBP1 (Hsa)
- arhgef6: implicated via orthology, IEA based on ARHGEF6 (Hsa)
- LOC100497764: implicated via orthology, IEA based on H1-4 (Hsa)
- iars1: implicated via orthology, IEA based on IARS1 (Hsa)
- nfib: implicated via orthology, IEA based on NFIB (Hsa)
- eri1: implicated via orthology, IEA based on ERI1 (Hsa)
- LOC101734776: implicated via orthology, IEA based on H1-4 (Hsa)
- actb: implicated via orthology, IEA based on ACT1 (Sce)
- capza2: implicated via orthology, IEA based on Capza2 (Mmu)
- nsd2: implicated via orthology, IEA based on NSD2 (Hsa)
- fgf13: implicated via orthology, IEA based on Fgf13 (Mmu)
- slc6a8 (solute carrier family 6 member 8): implicated via orthology, IEA based on SLC6A8 (Hsa)
- itga5: implicated via orthology, IEA based on if (Dme)
- ndst1: implicated via orthology, IEA based on sfl (Dme)
- itga4: implicated via orthology, IEA based on if (Dme)
- bod1: implicated via orthology, IEA based on BOD1 (Dme)
- actc1: implicated via orthology, IEA based on ACT1 (Sce)
- pak1: implicated via orthology, IEA based on PAK1 (Hsa)
- trappc9 (trafficking protein particle complex subunit 9): implicated via orthology, IEA based on Trappc9 (Mmu)

Disease: intellectual disability
A specific developmental disorder that involves significant limitations both in mental functioning and in adaptive behavior such as communicating, taking care of him or herself, and social skills.
Identifier: DOID:1059
Synonyms: idiocy; intellectual deficiency; INTELLECTUAL DEVELOPMENTAL DISORDER; Intellectual Development Disorder; intellectual development disorders; Intellectual Disabilities
Parent terms: is a specific developmental disorder; is a Neurobehavioral Manifestations; is a Neurodevelopmental Disorders
Child terms with annotated genes: muscular dystrophy-dystroglycanopathy type B1 (8); Birk-Barel syndrome (1); AGAT deficiency (1); deafness-dystonia-optic neuronopathy syndrome (2); Kahrizi syndrome (1); temtamy preaxial brachydactyly syndrome (1); syndromic intellectual disability (118); non-syndromic intellectual disability (37); spastic ataxia (11); cerebellar ataxia, impaired intellectual development, and dysequilibrium syndrome (11); nonprogressive cerebellar ataxia with mental retardation (1); Baraitser-Winter syndrome (7); Warburg micro syndrome (4); Van Maldergem syndrome (2); MASA syndrome (7); Simpson-Golabi-Behmel syndrome type 1 (1); Ohdo syndrome (1); autosomal dominant intellectual developmental disorder (144); autosomal recessive intellectual developmental disorder (114); hypoparathyroidism-retardation-dysmorphism syndrome (2); microcephaly with or without chorioretinopathy, lymphedema, or mental retardation (1); chromosome 15q11.2 deletion syndrome (3); chromosome 15q13.3 microdeletion syndrome (6); chromosome 15q24 deletion syndrome (1); chromosome 3q29 microdeletion syndrome (17); SATB2-associated syndrome (2); Feingold syndrome (1); EAST syndrome (5); Mowat-Wilson syndrome (1); Pitt-Hopkins syndrome (5); Ritscher-Schinzel syndrome 2 (1); dicarboxylic aminoaciduria (1); cerebral cavernous malformation 2 (1); cerebral cavernous malformation 3 (1); Brunner syndrome (2); cleft lip-palate-ectodermal dysplasia syndrome (1); developmental and epileptic encephalopathy 9 (1); hypotonia-cystinuria syndrome (1); ZTTK syndrome (1); congenital disorder of deglycosylation 2 (1); CASGID syndrome (1); proximal renal tubular acidosis-ocular anomaly syndrome (1); Seckel syndrome 4 (1); autosomal recessive cutis laxa type III (2); brachycephaly, trichomegaly, and developmental delay (1); Yoon-Bellen neurodevelopmental syndrome (2); Parkinson's disease 25 (1); chromosome 16p11.2 deletion syndrome, 593-kb (31); intellectual disability and myopathy syndrome (1); Guillouet-Gordon syndrome (1); autosomal recessive spinocerebellar ataxia 12 (1); multiple congenital anomalies-hypotonia-seizures syndrome 3 (1); Marinesco-Sjogren syndrome (1); mandibulofacial dysostosis, Guion-Almeida type (1); congenital muscular dystrophy with cataracts and intellectual disability (1); megalencephalic leukoencephalopathy with subcortical cysts 2B (1); spondyloepimetaphyseal dysplasia, Genevieve-type (1); Kleefstra syndrome (4); alopecia-mental retardation syndrome (2); mosaic variegated aneuploidy syndrome (7)
